Macrophage, Dorsal skin
Mus musculus, CellMarker 2.0

Cell Ontology: CL:0000235
Papers: A Subset of TREM2 + Dermal Macrophages Secretes Oncostatin M to Maintain Hair Follicle Stem Cell Quiescence and Inhibit Hair Growth. Cell stem cell 2019 (PMID 30930146)
Tissue: Dorsal skin
Condition: normal

Marker genes (5):
- Adgre1 (adhesion G protein-coupled receptor E1): reported as F4/80; experiment (PMID 30930146)
- Cd68 (CD68 antigen): experiment (PMID 30930146)
- Csf1r (colony stimulating factor 1 receptor): experiment (PMID 30930146)
- Itgam (integrin alpha M): experiment (PMID 30930146)
- Ptprc (protein tyrosine phosphatase receptor type C): experiment (PMID 30930146)
